protein decrotonylase activity (GO:0160008)
Mus musculus, miEAA, GO Annotations indirect mature

microRNAs (1):
mmu-miR-384-3p
